Transcription factor: ZNF432 (zinc finger protein 432)
Species: Homo sapiens
Database: TransmiR v3, ChIP-seq

Level 1: binding at a predicted promoter (7):
- hsa-mir-7-3
- hsa-mir-4485
- hsa-mir-1302-3
- hsa-mir-6859-2
- hsa-mir-1302-10
- hsa-mir-12136
- hsa-mir-4793

Level 2: binding at a promoter supported by high-throughput data (1):
hsa-mir-6859-3
